# spermidine transport

Organism: Candida albicans SC5314
Source: Gene Ontology annotations
Aspect: biological process
Evidence codes: IBA biological aspect of ancestor; IMP mutant phenotype

The directed movement of spermidine, N-(3-aminopropyl)-1,4-diaminobutane, a polyamine formed by the transfer of a propylamine group from decarboxylated S-adenosylmethionine to putrescine, into, out of or within a cell, or between cells, by means of some agent such as a transporter or pore.

Genes annotated directly (4):
- DUR3 (Dur3p): acts upstream of or within, IMP PMID:22033918 | involved in, IBA
- CAALFM_C503480CA (uncharacterized protein): acts upstream of or within, IMP PMID:22438810; IMP PMID:22033918 | involved in, IBA
- TPO4 (Tpo4p): involved in, IBA
- FLU1 (Flu1p): acts upstream of or within, IMP PMID:23380720

Identifier: GO:0015848
Parent terms: is a polyamine transport
